# Non-Hereditary Clear Cell Renal Cell Carcinoma

Organism: Homo sapiens
Source: Harmonizome dataset DisGeNET Gene-Disease Associations
Set type: disease
Association: gene-disease associations curated from genetic association studies
Measurement: genetic association by data aggregation from genome-wide association and other genetic association studies

Genes (15):
BAP1 DDIT4 EPAS1 EPO HIF1A KDM5D MTOR PBRM1 PDK3 SETD2 STC2 UTY VCAN VEGFA VHL

Link: https://www.disgenet.org/browser/0/1/0/C1334978
